Organism: Caenorhabditis elegans
Source: Alliance of Genome Resources curated wild-type expression

Genes expressed here (2):
- egl-18 (Putative transcription factor egl-18): (Nematoda Life Stage, in situ reporter) PMID:11532911
- elt-6 (Transcription factor elt-6): (Nematoda Life Stage, in situ reporter) PMID:11532911

Structure: MSpapapp
embryonic cell
Identifier: WBbt:0006415
Parent terms: is a embryonic cell
